DEAF1 (DEAF1 transcription factor)
Homo sapiens, ChEA3 tissue library, innate immunity

Content: genes co-expressed with the factor in samples of this tissue

Co-expressed genes (300):
PODXL2, SOX12, SMARCA4, B4GAT1, ABCA3, EVI5L, MEGF8, CLSTN1, RAB11FIP3, ADGRL1, CTXN1, TSPAN7, KCTD15, MTA1, LMTK3, FEZ1, B4GALT2, APBA2, CRMP1, STMN2, APLP1, MAGEF1, NDN, ATP1A3, OLFM1,
NSG2, IGFBP2, DIRAS1, ZNF853, RAB3A, DPYSL5, CPE, CCDC184, FYN, IFT140, EIF3CL, CHST10, CLSTN3, GRIK5, PIP4K2B, KLC1, TCEAL2, PDZD4, DOK4, STMN3, CACNG4, PGAP4, GNAO1, SBK1, MAPK8IP1,
AGAP1, SOBP, NGRN, PTMS, REEP1, NREP, EFNB3, TUBB4A, BCR, NETO2, POU3F3, TCEAL4, KCNQ2, RAB6B, DAB2IP, KIF3C, DNER, FAM171A1, BAIAP3, TUBB2B, RGS8, MLC1, NDRG4, NCAN, SHC3,
MAGED4, FGF11, TUB, INA, CBLN1, TUSC1, DPYSL4, SHROOM2, KIF26B, HTATSF1, STMN4, MAPT, CALB2, IRX2, APBB1, SALL2, ADCYAP1, MAGED4B, BEX3, TMEM35A, SV2A, CTNNA2, TMEM59L, SLC17A6, GYG2,
USP22, PRR36, CLIP3, ARHGEF25, CERS1, NAP1L3, SMO, CORO2B, ZNF521, LYPD1, SCG2, PKIA, GRIN2D, FAM171A2, CD24, VAT1L, DCLK2, GOLM1, OBSL1, KDM1A, BEX1, ELAVL4, SYBU, NUDT11, NCAM2,
ADGRB2, PCGF2, NPAS3, NTM, RGMB, SYT13, MATCAP1, B4GALNT4, NRXN2, DPYSL3, MCF2L, ZFYVE9, MEX3A, JPH4, NLGN3, ATCAY, ASPNAT, CACNA1H, CSNK1E, CACNA1C, LRRC4B, IGDCC4, ATAT1, SEZ6L, ARHGAP35,
GNG2, ST8SIA2, SNAP91, SEMA6D, NXPH4, ENO2, DLG3, SMIM10L2A, FGFR1, MLLT11, MORN4, GNG3, CASTOR3P, PAM, PTPRN2, ZIC1, CBY1, DBN1, NFIX, ISLR2, CNIH2, GPM6A, ENO1, PSD2, SYT4,
RCOR2, OLFM2, CHD5, FHL1, POU4F1, NMNAT2, LHFPL4, PSRC1, CNTFR, SPTBN2, RBFOX2, ZIC2, IL17RD, CTNND2, MPP2, SCD5, PPFIA3, ZNF423, PJA1, SIX2, SPARCL1, PLXNB1, ZIC4, MARK1, B3GALNT1,
SLC22A17, TSPAN5, CSPG5, SLAIN1, KIAA0408, PNMA8A, BCHE, GDPD2, TCAF1, CACNG7, CEND1, NOVA1, PALM, DLG4, MAPK10, LRIG1, PPP2R2B, KIF5A, NYAP1, TRIM9, PCDHGB6, IRX1, HABP4, SRCIN1, ANK2,
PCDHB2, BRSK2, ASIC1, FMN2, CTIF, MAP9, CHGB, DZIP1, CELF5, SNAP25, GRIA1, TCF3, CNR1, CDH2, SLC25A4, TRIM67, CAMKV, NR2F2, SEMA6A, CRB2, ZNF536, CPLX2, MRFAP1, TUSC3, NLGN4X,
MAP6, ACTL6B, PPFIA2, DAB1, NLGN2, GPSM1, PCSK1N, SOX2, LRRN1, GPRASP2, WNK2, EN1, SEPTIN3, DISP3, JAM2, DCTN1, SCHIP1, RFX4, KLHDC8A, EEF1A2, PRRC2B, L1CAM, DENND2B, SYT11, ITGB4,
PCDHGB4, PCDHB14, GOLGA2P7, DDR1, ARK2C, EBF3, ACSS3, MTURN, NAP1L5, YWHAH, SORBS1, GDAP1L1, CACHD1, ADCY1, PCBP4, SCN3B, VANGL2, ADCY5, NUDT3, NRXN1, EBF2, MRFAP1L1, TMEM63C, KIAA1549, PCP4L1
